Organism: Homo sapiens
Source: Harmonizome dataset GO Biological Process Annotations 2023
Set type: biological process
Association: gene-biological process associations from curated gene annotations
Measurement: association by literature curation

Genes (208):
ABCA1 ABCA5 ABCG1 ACTB ACTL6A ACTL6B ADAMTS12 ADAMTS7 ADGRV1 ADIPOQ ADIPOR1 ANKRD2 ANKRD26 ANP32B ASCL1 ASXL1 BAMBI BBS12 BCL7A BCL7B BCL7C BICRA BICRAL BMAL1 BMP2
BMP4 BMP5 BMP7 BRD9 CALR CAV1 CCDC85B CDC73 CDK6 CETP CHADL CHRD CITED1 CNTN4 COL5A1 COL5A2 CRIM1 CRP CTR9 DAB2IP DISP3 DLL1 DTX1 E2F1 EFEMP1
EFNA1 EGFR EID2B EIF2AK4 ENPP1 EPHA4 ESRRB FERMT2 FGF23 FOXA1 FOXA2 FOXO1 GATA3 GDF10 GDF5 GPER1 GPS2 GREM1 HDAC9 HES1 HES5 HEY1 HNRNPU HOPX HOXA9
HOXB8 HPN ID2 IFNG IGF2 IL17RD IL6 IQCB1 ITGAV ITGB3 JAG1 LDLRAD4 LEO1 LIMD1 LRP3 LRP5 MAD2L2 MARK1 MED1 MEIS1 MEIS2 MEN1 METTL14 MIXL1 MSTN
MYB MYOCD NBR1 NELFB NFKBIA NKX2-1 NKX3-2 NOCT NOG NOTCH1 NOTCH4 NPHP3 NR1H2 NR1H3 OVOL2 OXSR1 PDCD4 PEX2 PKP2 POU4F2 PPARA PPARG PPP2CA PRAME PTBP1
PTCH1 PTEN PTGR3 PTHLH PTK2B PTPN11 RANBP3L RB1 REST RIOX1 RMP64 RORA RORB RUNX1T1 SDHAF2 SEMA4D SFRP1 SFRP2 SHH SINHCAF SIRT1 SIRT2 SIX3 SKI SKIC8
SMAD3 SMAD6 SMAD7 SMARCA2 SMARCA4 SMARCC1 SMARCD1 SNAI2 SORD SOSTDC1 SOX2 SOX3 SOX4 SOX8 SOX9 SPRED1 SPRED2 SPRED3 SPRY1 SPRY2 SS18 SUFU SUZ12 TBX1 TBX3
TBX5 TCF23 TENT5C TGFB1 TGFBR1 TMEM182 TMEM53 TMEM64 TNF TNFAIP6 TNN TRIB2 TRIB3 TRIO TRPM4 TSKU TUNAR TWIST1 TWIST2 USF3 USH2A VASN WNT1 WNT10B WNT5A
WNT9A WWTR1 YAP1 YTHDF2 ZBED6 ZBTB16 ZFP36L2 ZNF750

Gene list: negative regulation of cell differentiation
Any process that stops, prevents, or reduces the frequency, rate or extent of cell differentiation. (Gene Ontology, GO_0045596)
Link: http://amigo.geneontology.org/amigo/term/GO_0045596
